Organism: Homo sapiens
Source: Human Protein Atlas

Genes (225):
TACO1, CLCN7, MAP1B, SRSF9, MFSD6, UQCRC1, PDCL3, PRELID1, ATP1B1, CLPB, GFUS, COA3, NCR2, SPRING1, TARS2, SPHK2, EIF2B4, TMEM167A, AP3S2, DNER, TOMM22, UQCR11, CD320, INCA1, GADD45GIP1,
PFDN1, PPP1R10, FLYWCH1, CENPE, ENSG00000284292, NAGK, DMAC2, FAM43B, GMPR2, KPNA6, NEFH, PKM, MIGA2, APOOL, NTMT1, CARS1, GPR107, MPPE1, MGST3, TRAPPC9, ALDH1B1, MRPL38, ASAH2, OCEL1, CMPK1,
LRR1, FLII, DNAJC27, EMILIN3, LSM4, ARPIN-AP3S2, MUL1, SERPINB9, AARS1, LDHD, PDZD8, HSD17B10, DCXR, TMEM141, BOLA3, CCSER2, HECTD1, MYL2, CNIH4, MTLN, NDUFV2, HRAS, NOB1, AHNAK2, CERK,
VPS18, CARD19, MRPS26, AKTIP, CLEC4M, MRPL52, RABGGTA, GARIN5A, SLC25A11, NOL3, PI4K2A, SLC25A5, TRMU, TUBB3, DNAJC21, GAS2, PLEKHG1, ANKRD52, MYG1, STX4, MRPL10, COASY, MORF4L1, TUBGCP2, CAMK2N2,
SAMM50, C11orf98, BOLA2B, MPI, NKX3-1, UNC45A, PREB, NTHL1, FUNDC1, TAF3, VARS1, MRPS15, CRAT, FBN1, PIGW, KCTD9, VAMP1, BCAT1, LGALS1, PGK1, SNRNP25, HYOU1, MSTO1, LZTR1, ENSG00000273088,
FUNDC2, MICOS13, NIPA1, SNCG, BNIP1, CLTCL1, UBE2G2, SLC27A4, IMP4, PRDM6, TMCC2, LOC128125822, B3GAT3, VAPB, DCTN2, PLBD2, TBC1D19, CYC1, MIEF1, PDAP1, DYNLL2, PLEKHB2, NUDT8, FAM219A, ADRM1,
NDUFB9, TTC1, FAN1, NOSIP, FASTKD4, CRK, PPTC7, MYH14, EIF5A2, SNX16, AKR1C2, MRFAP1, RANBP3, GLRX3, HMOX2, USP6NL, SDHA, MRPL46, PPA1, NDUFV1, PYGB, NSDHL, DOLPP1, ATP5F1D, LONP1,
ENSG00000290315, FXR2, ALKBH6, C14orf119, ERCC1, PHOSPHO1, PSMD2, MRPL27, MAP1LC3B, PQBP1, ADSS1, GTF2IRD1, SNX12, GATD3, UBE2D2, PSMD4, SLC17A5, BCAP31, SNX24, KIF21A, SHH, NAA10, GPAT3, NUCB1, CLCN6,
CRABP1, NAP1L4, SMPD1, DLD, TANGO2, RAB2B, COX6A1, ATP5MC3, TIMM13, RNF26, PEF1, GCAT, PEMT, NDUFB7, GPR3, ZFYVE19, COX4I1, PRKAA1, ZNF593, PSMC5, RABAC1, ABTB2, GALT, RPP25L, ACTR1A

Gene class: Brain expression cluster 45: Non-specific - Mixed function
